Organism: Macaca mulatta
Source: Gene Ontology annotations
Aspect: molecular function
Evidence codes: IBA biological aspect of ancestor; IEA electronic annotation

Genes annotated directly (3):
- CHUK: contributes to, IBA | enables, IEA
- IKBKE: enables, IEA
- IKBKB: enables, IEA | contributes to, IBA

GO term: IkappaB kinase activity
Catalysis of the reaction: ATP + IkappaB protein = ADP + IkappaB phosphoprotein.
Identifier: GO:0008384
Parent terms: is a protein serine/threonine kinase activity
